RTBDN (Homo sapiens): relations recorded in curated interaction databases

RTBDN interacts with AMD1 (IntAct/BioGRID) [PMID 26186194, 28514442]; BIRC6 (BioGRID) [PMID 26186194, 33961781]; COL6A1 (IntAct/BioGRID) [PMID 26186194, 28514442, 33961781]; DDX19B (BioGRID) [PMID 26186194, 33961781]; GAS6 (IntAct/BioGRID) [PMID 26186194, 28514442, 33961781]; TSEN2 (IntAct/BioGRID) [PMID 26186194, 28514442, 33961781]; TTC19 (IntAct/BioGRID) [PMID 26186194, 28514442, 33961781]; UBAC1 (IntAct/BioGRID) [PMID 26186194, 28514442, 33961781]; ZER1 (IntAct/BioGRID) [PMID 26186194, 28514442, 33961781].